GO term: detection of biotic stimulus
Species: Rattus norvegicus
Database: Gene Ontology annotations
Description: The series of events in which a biotic stimulus, one caused or produced by a living organism, is received and converted into a molecular signal.
Identifier: GO:0009595
Parent terms: is a response to biotic stimulus; is a detection of stimulus
Child terms with annotated genes: detection of tumor cell (1); detection of cell density (11); detection of external biotic stimulus (26)
Aspect: biological process
Evidence codes: IEA electronic annotation; ISO sequence orthology; ISS sequence or structural similarity

Genes annotated directly (1):
- Nlrp3 (NLR family, pyrin domain containing 3): involved in, ISS; IEA; ISO

Further genes annotated to more specific terms (38):
- Ahr (aryl hydrocarbon receptor)
- Atf2 (activating transcription factor 2)
- Casp4 (caspase 4)
- Cdhr2 (cadherin-related family member 2)
- Clec4a (C-type lectin domain family 4, member A)
- Clec4m (C-type lectin domain family 4 member M)
- Clec7a (C-type lectin domain containing 7A)
- Crtam (cytotoxic and regulatory T cell molecule)
- Dach1 (dachshund family transcription factor 1)
- Fap (fibroblast activation protein, alpha)
- Lats2 (large tumor suppressor kinase 2)
- Lbp (lipopolysaccharide binding protein)
- LOC134485743 (peptidoglycan recognition protein 3-like)
- Ly96 (lymphocyte antigen 96)
- Naip5 (NLR family, apoptosis inhibitory protein 5)
- Naip6 (NLR family, apoptosis inhibitory protein 6)
- Nlrc4 (NLR family, CARD domain containing 4)
- Nod1 (nucleotide-binding oligomerization domain containing 1)
- Nod2 (nucleotide-binding oligomerization domain containing 2)
- Nr4a1 (nuclear receptor subfamily 4, group A, member 1)
- Pak1 (p21 (RAC1) activated kinase 1)
- Parg (poly (ADP-ribose) glycohydrolase)
- Pglyrp1 (peptidoglycan recognition protein 1)
- Pglyrp2 (peptidoglycan recognition protein 2)
- Pglyrp3 (peptidoglycan recognition protein 3)
- Pglyrp4 (peptidoglycan recognition protein 4)
- Scarb1 (scavenger receptor class B, member 1)
- Smo (smoothened, frizzled class receptor)
- Srpx (sushi-repeat-containing protein, X-linked)
- Ssc5d (scavenger receptor cysteine rich family member with 5 domains)
- Stk3 (serine/threonine kinase 3)
- Tlr1 (toll-like receptor 1)
- Tlr2 (toll-like receptor 2)
- Tlr4 (toll-like receptor 4)
- Tlr6 (toll-like receptor 6)
- Tlr9 (toll-like receptor 9)
- Trem2 (triggering receptor expressed on myeloid cells 2)
- Tspo (translocator protein)
